Organism: Mus musculus
Source: PathWhiz, Enrichment Map gene sets
Note: members projected from human orthologs

Genes (1):
- Dao (D-amino acid oxidase)

Pathway: D-Arginine and D-Ornithine Metabolism
Identifier: PW000019
